Relations of Homo sapiens MRPL30 in MSigDB transcription factor motif sets, through Pathway Commons

MRPL30 has its expression controlled by NRF1.